Organism: Caenorhabditis elegans
Source: Alliance of Genome Resources disease annotations
Evidence codes: IEA electronic annotation

Associated genes (7):
- tba-7 (Tubulin alpha chain): implicated via orthology, IEA based on TUB3 (Sce)
- tba-8 (Tubulin alpha-8 chain): implicated via orthology, IEA based on TUB3 (Sce)
- mec-12 (Detyrosinated tubulin alpha-3 chain): implicated via orthology, IEA based on TUB3 (Sce)
- tba-2 (Tubulin alpha-2 chain): implicated via orthology, IEA based on TUB3 (Sce)
- tba-9 (Tubulin alpha chain): implicated via orthology, IEA based on TUB3 (Sce)
- tba-4 (Tubulin alpha chain): implicated via orthology, IEA based on TUB3 (Sce)
- tba-1 (Tubulin alpha chain): implicated via orthology, IEA based on TUB3 (Sce)

Disease: osteoblastoma
A bone benign neoplasm of the bone that is characterized by clinical and histological similarity to osteoid osteomas.
Identifier: DOID:0060098
Synonyms: giant osteoid osteoma; giant osteoid osteomas; osteoblastomas
Parent terms: is a bone benign neoplasm; is a Bone Tissue Neoplasms
